GO term: P-type sodium:potassium-exchanging transporter activity
Species: Rattus norvegicus
Database: Gene Ontology annotations
Description: Enables the transfer of a solute or solutes from one side of a membrane to the other according to the reaction: ATP + H2O + Na+(in) + K+(out) = ADP + phosphate + Na+(out) + K+(in).
Identifier: GO:0005391
Synonyms: P-type sodium:potassium-exchanging ATPase activity; sodium/potassium-exchanging ATPase activity; sodium/potassium-transporting ATPase activity; sodium:potassium exchanging ATPase activity; sodium:potassium-exchanging ATPase activity
Parent terms: is a P-type sodium transporter activity; is a P-type potassium transmembrane transporter activity
Aspect: molecular function
Evidence codes: EXP inferred from experiment; IDA direct assay; IEA electronic annotation; ISO sequence orthology; ISS sequence or structural similarity; NAS non-traceable author statement; TAS traceable author statement

Genes annotated directly (9):
- Atp1b3 (ATPase Na+/K+ transporting subunit beta 3): enables, IDA PMID:12562669; TAS PMID:12562669; IDA PMID:16624992
- Atp1b1 (ATPase Na+/K+ transporting subunit beta 1): enables, IDA PMID:16624992; IEA; ISO
- Atp1a3 (ATPase Na+/K+ transporting subunit alpha 3): enables, NAS PMID:26224839; IEA; ISS; ISO
- Atp1a1 (ATPase Na+/K+ transporting subunit alpha 1): enables, IDA PMID:12531906; IDA PMID:16624992; IDA PMID:16893515; IDA PMID:17939993; 4 more
- Myh9 (myosin, heavy chain 9): enables, ISS PMID:2477373
- Atp12a (ATPase H+/K+ transporting non-gastric alpha2 subunit): enables, EXP PMID:10644526; EXP PMID:7560093; IEA; ISS; 1 more
- Atp1a4 (ATPase Na+/K+ transporting subunit alpha 4): enables, IDA PMID:10555956; TAS PMID:12112599; EXP PMID:20179187; IEA; 1 more
- Atp1b2 (ATPase Na+/K+ transporting subunit beta 2): enables, IDA PMID:12562669
- Atp1a2 (ATPase Na+/K+ transporting subunit alpha 2): enables, IDA PMID:16624992; IEA; ISO
